negative regulation of interleukin-6 production
Sus scrofa, Gene Ontology annotations

Any process that stops, prevents, or reduces the frequency, rate, or extent of interleukin-6 production.

Identifier: GO:0032715
Synonyms: down regulation of interleukin-6 production; down-regulation of interleukin-6 production; downregulation of interleukin-6 production; negative regulation of IL-6 production
Parent terms: is a negative regulation of cytokine production; is a regulation of interleukin-6 production
Regulates: negatively regulates interleukin-6 production
Aspect: biological process
Evidence codes: IBA biological aspect of ancestor; IEA electronic annotation; ISS sequence or structural similarity

Genes annotated directly (5):
- GHSR (growth hormone secretagogue receptor): involved in, IEA; ISS
- BPI (bactericidal permeability increasing protein): involved in, IBA
- NMBR (neuromedin B receptor): involved in, IEA; ISS
- GHRL (ghrelin and obestatin prepropeptide): involved in, IEA; ISS
- NMB (neuromedin B): involved in, ISS

Genes annotated directly: involved in, IEA (20):
- ARRB1 (arrestin beta 1)
- ARRB2 (arrestin beta 2)
- C5AR2 (complement C5a receptor 2)
- CD24
- ELF4 (E74 like ETS transcription factor 4)
- FOXJ1 (forkhead box J1)
- GAS6 (growth arrest specific 6)
- GBA1 (glucosylceramidase beta 1)
- HAVCR2 (hepatitis A virus cellular receptor 2)
- IL10 (interleukin 10)
- IL27RA (interleukin 27 receptor subunit alpha)
- NLRC3 (NLR family CARD domain containing 3)
- NLRP12 (NLR family pyrin domain containing 12)
- NR1H4 (nuclear receptor subfamily 1 group H member 4)
- PTPN22 (protein tyrosine phosphatase non-receptor type 22)
- PTPN6 (protein tyrosine phosphatase non-receptor type 6)
- SLAMF1 (signaling lymphocytic activation molecule family member 1)
- TLR4 (toll like receptor 4)
- TNF (tumor necrosis factor)
- TNFAIP3 (TNF alpha induced protein 3)
